# Positive Regulation of Secretion (GO:0051047)

Organism: Homo sapiens
Source: Enrichr library GO Biological Process 2026
Set type: genes annotated to a Gene Ontology biological process
Resource: http://www.geneontology.org/

Genes (15):
- ACSL3 (acyl-CoA synthetase long chain family member 3)
- RHBDD1 (rhomboid domain containing 1)
- LACRT (lacritin)
- ABCB11 (ATP binding cassette subfamily B member 11)
- SCT (secretin)
- NPPB (natriuretic peptide B)
- SCIN (scinderin)
- CYP4F2 (cytochrome P450 family 4 subfamily F member 2)
- NPR1 (natriuretic peptide receptor 1)
- AQP1 (aquaporin 1 (Colton blood group))
- PRL (prolactin)
- CYP4A11 (cytochrome P450 family 4 subfamily A member 11)
- PPP3CA (protein phosphatase 3 catalytic subunit alpha)
- ALOX12B (arachidonate 12-lipoxygenase, 12R type)
- XBP1 (X-box binding protein 1)
